# T cell proliferation involved in immune response (GO:0002309)

Organism: Rattus norvegicus
Source: miEAA, GO Annotations indirect mature

microRNAs (5):
- rno-miR-34a-5p
- rno-miR-181a-5p
- rno-miR-30a-5p
- rno-miR-30b-5p
- rno-miR-30c-5p
